Organism: Rattus norvegicus
Source: Gene Ontology annotations
Aspect: cellular component
Evidence codes: IEA electronic annotation; ISO sequence orthology

Genes annotated directly (1):
- Hid1 (HID1 domain containing): located in, IEA; ISO

Genes annotated directly: located in, ISO (4):
C2, Cfp, C3, Cfb

GO term: cytoplasmic side of Golgi membrane
The leaflet of the Golgi membrane that faces the cytoplasm, including any protein embedded in, attached to, or peripherally associated with it.
Identifier: GO:0098548
Parent terms: is a cytoplasmic side of membrane; part of Golgi membrane
